RI1 HAEMATOPOIETIC AND LYMPHOID TISSUE
Homo sapiens, Enrichr library Cancer Cell Line Encyclopedia

Set type: genes highly expressed in a cancer cell line relative to other lines
Resource: https://portals.broadinstitute.org/ccle/home

Genes (338):
GTSF1L, BCL7A, SHLD1, GPER1, PRSS55, CCL4, ALDH5A1, WIPI2, ASB16-AS1, NLRP4, VPREB3, NLRP7, KCNH8, RHBDD1, PNKP, CCDC110, LENG1, GMIP, DAXX, LOC100287598, CPZ, IGKV4-1, NLRP11, ADORA2A, LOC284837,
PNOC, MBD1, FOLR2, DTX1, HUS1B, POP4, KIAA0040, VPS4B, FCRLA, CSNK2B, LCK, KLHL14, TMEM160, CCR7, LOC400958, ZNF628, GPLD1, ZNF296, CCDC9, STK40, LOC284276, ZNF428, CYB561A3, PDLIM3, RASAL1,
ZNF71, H3C2, LOC255025, ALOX5, GNL1, DERL3, FCRL5, LOC100505622, CCDC97, P2RX5, PRR12, ZBTB49, CTRB2, LINC00158, TSPYL2, SERPINB9P1, PAF1, LOC100506405, RSPH14, CD83, LOC100506421, POLD1, NFATC1, VPS37D, APOM,
DUSP2, ATF5, CCDC191, ZBTB17, REM2, ZIK1, CHRNA6, H4C4, CD37, GSK3A, H3C7, LSP1, U2AF1L4, PPP2R3B, CD79B, TKTL1, BCL2L11, PPP1R12C, PSMD8, SLC6A16, H2BC10, NIBAN3, UBE2G1, NAA38, ZNF784,
EHD1, FCRL2, OSBPL11, RHOH, H3C1, OR1A1, LCN8, LOC100652917, NFKBIB, KCNJ1, H2BC14, IRF3, BICRA, TFEC, ABCA6, ALDH16A1, LOC100505549, IQSEC1, SPIB, TNFRSF13C, ZNF837, LCT, LOC730236, SNAI3, SALL3,
CD52, PIM2, CEACAM21, AFF3, SIGLEC10, IGLV7-43, SUSD3, ARHGAP24, MNMIP1, NUDT17, TBC1D1, STAP1, DUSP22, MEX3C, CABLES1, MGC15885, ZNF215, C19orf18, NXPH4, NOSIP, CD27, KIF26B, ZNF589, LIMD2, TLR10,
H2BC6, PTOV1, ZNF416, LRWD1, SMIM24, H2BC3, MYOCD, SLC7A3, NOTCH4, C1QTNF12, IRF8, H4C2, CXCR5, PVRIG, TAGAP, LY86, GAPT, H2BC9, TNFRSF13B, CLECL1, SH2D3C, RAB30, PCDH9, SHKBP1, S100Z,
H3C11, ANKRD36BP2, CRYM, TNFSF8, VRK3, HUNK, RUBCNL, PIM1, MED25, HLA-DOB, NADK, NLRP14, BTN1A1, H2AC17, CSK, LOC100505639, ZNF418, DNASE1L3, LOC643733, MAP4K1, DAZL, BAIAP3, ETV2, RITA1, SNN,
MYO1H, MYPOP, GEMIN7, CECR2, NSG1, RAPGEF1, CXXC1, ZNF444, ZNF576, NEUROG3, ST3GAL2, CD86, H1-2, POU2F2, FXYD6, IGKC, P2RY14, A1BG-AS1, SMG9, RELB, ADTRP, LOC100506419, NAPSB, ZFAT, SLC15A3,
LOC282997, LOC100507433, IRGQ, LRRC46, KREMEN2, GPR18, LOC100130856, MYH11, H3C8, ILRUN, LRCH4, NFKBID, LOC150577, CHMP7, CAMP, CXCL9, LOC100507224, NRF1, MSANTD1, IL10RA, TLR9, TCL1A, H2BC17, ELAC1, NR4A3,
LIPE, SMPD3, LOC100130458, CCDC136, CNR2, PPM1J, PPIL2, BFSP2, DYRK1B, LOC100507616, ZNF385C, OVOL3, CD1D, WEE1, ZNF804A, TNFRSF17, LOC100507391, KDM2B, H4C1, IGKV1D-8, LOC283663, IGHV3-23, CD79A, BLK, SH3TC1,
P2RY10, SOX11, ZNF385B, WFDC21P, IGHM, BMF, H4C8, H4C6, FGF17, RUBCN, TXLNB, ESR2, LOC100506798, PITPNM2, TEAD2, FSTL5, TCL6, LOC100507025, H3C3, CD8A, CNR1, LOC100506762, SH2B2, MYBL2, NNAT,
LOC150568, ORAI2, INTS15, TIGIT, H2BC7, WDR7, GRWD1, WNK2, CD22, SP140, TMPRSS15, FAM81A, B9D2, MPEG1, MOB2, WDFY4, H3C4, BMP3, SIT1, KDM4B, ZNF580, RBMXL2, PPP2R1A, VWCE, POU2AF1,
C12orf42, APBB1IP, IGHV3-7, H2AC4, WHRN, H2AC16, CPXM1, OTUD7A, ARHGAP25, BCL2, CLDN5, ACY3, MS4A1
